Organism: Danio rerio
Source: Alliance of Genome Resources disease annotations
Evidence codes: IEA electronic annotation

Associated genes (13):
- calr (calreticulin): implicated via orthology, IEA based on CALR (Hsa), Calr (Mmu); IEA based on CALR (Hsa)
- calr3a (calreticulin 3a): implicated via orthology, IEA based on CALR (Hsa), Calr (Mmu); IEA based on CALR (Hsa)
- cd36 (CD36 molecule (CD36 blood group)): marker via orthology, IEA based on CD36 (Hsa)
- cd40lg (CD40 ligand): marker via orthology, IEA based on CD40LG (Hsa)
- jak2a (Janus kinase 2a): implicated via orthology, IEA based on JAK2 (Hsa), Jak2 (Mmu); IEA based on JAK2 (Hsa)
- jak2b (Janus kinase 2b): implicated via orthology, IEA based on JAK2 (Hsa), Jak2 (Mmu); IEA based on JAK2 (Hsa)
- mpl (MPL proto-oncogene, thrombopoietin receptor): implicated via orthology, IEA based on MPL (Hsa)
- myb (MYB proto-oncogene, transcription factor): implicated via orthology, IEA based on Myb (Mmu)
- sh2b3 (SH2B adaptor protein 3): implicated via orthology, IEA based on SH2B3 (Hsa)
- thpo (thrombopoietin): marker via orthology, IEA based on THPO (Hsa)
- vcam1a (vascular cell adhesion molecule 1a): marker via orthology, IEA based on VCAM1 (Hsa)
- vcam1b (vascular cell adhesion molecule 1b): marker via orthology, IEA based on VCAM1 (Hsa)
- vwf (von Willebrand factor): implicated via orthology, IEA based on VWF (Hsa)

Disease: essential thrombocythemia
A myeloproliferative neoplasm that is characterized by sustained thrombocytosis in the blood, increased numbers of large, mature megakaryocytes in the bone marrow, and episodes of thrombosis and/or hemorrhage and that results in the overproduction of platelets.
Identifier: DOID:2224
Synonyms: autosomal dominant thrombocytoses; autosomal dominant thrombocytosis; essential thrombocythaemia; Essential Thrombocythemias; familial thrombocytosis; Hemorrhagic Thrombocythemia
Parent terms: is a myeloproliferative neoplasm; is a thrombocytosis
